# rich

Organism: Homo sapiens
Source: Harmonizome dataset GeneRIF Biological Term Annotations
Set type: biological term
Association: gene-biological term associations from literature-supported statements describing functions of genes
Measurement: association by literature curation

Genes (96):
CEBPA RAD51 F2 APOA1 SCML2 SPP1 PKLR HHEX PLK1 ADAM15 CCND1 EGLN3 MYL4 VEGFA TNFSF14 PRR4 IL3 TREM2 KCNH2 LOXL4 FMR1 CPE THBS1 TBCEL CRP
STIM2 MPO PTBP2 FOLR1 LIPC LRP6 PPARG APP STAB1 ARHGAP44 HNRNPD TNFRSF10D PARK7 F2RL3 NFKB1 PRAME PRNP PTK6 ADAM12 SRPK1 APOC1 FLT1 PRMT1 MMP9 USH2A
APOE TARDBP FCGR3A FN1 CD55 TNF WNT3A DCN NUCLEOLIN ELAVL1 SPARC CXCR4 CCN1 HTRA1 STIM1 NCAM1 LRP1 CT47A11 TNFRSF14 TNFRSF1A DICER1 PDK1 PTPRN2 CREBBP CCN2
HSP90B1 LGALS3 LYL1 STATH RELA TP53 HGF RANBP2 TLR4 IL6 UCP3 SLC3A1 ARAF TLR9 LGALS1 NGFR TNFSF13 CR1 TP53BP1 F2R TJP1
